Organism: Homo sapiens
Source: Harmonizome dataset HMDB Metabolites of Enzymes
Set type: metabolite
Association: protein-metabolite associations by manual literature curation
Measurement: association by literature curation

Genes (34):
- SLC27A1 (solute carrier family 27 member 1)
- PLB1 (phospholipase B1)
- CES1 (carboxylesterase 1)
- LIPA (lipase A, lysosomal acid type)
- CPT1A (carnitine palmitoyltransferase 1A)
- MOGAT3 (monoacylglycerol O-acyltransferase 3)
- PNLIPRP2 (pancreatic lipase related protein 2 (gene/pseudogene))
- P4HB (prolyl 4-hydroxylase subunit beta)
- CPT2 (carnitine palmitoyltransferase 2)
- PNLIPRP1 (pancreatic lipase related protein 1)
- MOGAT2 (monoacylglycerol O-acyltransferase 2)
- MTTP (microsomal triglyceride transfer protein)
- PNPLA4 (patatin like domain 4, phospholipase and triacylglycerol lipase)
- LIPE (lipase E, hormone sensitive type)
- LIPF (lipase F, gastric type)
- LPL (lipoprotein lipase)
- APOC3 (apolipoprotein C3)
- APOA4 (apolipoprotein A4)
- APOA1 (apolipoprotein A1)
- CD36 (CD36 molecule (CD36 blood group))
- APOE (apolipoprotein E)
- CEL (carboxyl ester lipase)
- LIPG (lipase G, endothelial type)
- MOGAT1 (monoacylglycerol O-acyltransferase 1)
- APOA5 (apolipoprotein A5)
- DGAT1 (diacylglycerol O-acyltransferase 1)
- PNLIP (pancreatic lipase)
- DGAT2 (diacylglycerol O-acyltransferase 2)
- LIPC (lipase C, hepatic type)
- PNPLA3 (patatin like domain 3, 1-acylglycerol-3-phosphate O-acyltransferase)
- APOB (apolipoprotein B)
- CETP (cholesteryl ester transfer protein)
- CPT1B (carnitine palmitoyltransferase 1B)
- MGLL (monoglyceride lipase)

Gene list: TG(22:5(4Z,7Z,10Z,13Z,16Z)/18:1(11Z)/22:5(7Z,10Z,13Z,16Z,19Z))
Link: http://www.hmdb.ca/metabolites/HMDB54986
